Regulator: MAFF (MAF bZIP transcription factor F)
Organism: Homo sapiens
Source: RegNetwork

Targets (258):
ACSM3, AFF1, AFTPH, AGER, AGPAT1, AHSG, AIG1, AJUBA, AMBP, ANG, ANKRD30BL, AP1G1, ARL11, ARL4A, ARRDC3-AS1, ASPA, ASPSCR1, ATG2B, BANP, BCAT2, BEND7, BRCA1, BTN2A3P, CALM1, CBX5,
CCDC86, CCN2, CD7, CLTC, CMBL, COL16A1, COPS6, COX16, CSAG1, CTSS, CWC27, CXADR, DCAF11, DEFB132, DHRS2, DIDO1, DLK1, DOK1, DSCR4, DSCR8, DUSP1, ECD, EIF6, EPB41L2, ESPN,
EYA2, FAM171A1, FAM222B, FANK1, FARP2, FASTKD5, FECH, FOXN2, FRAT1, FRAT2, FST, FTH1, FTL, FZD2, GDI2, GMPR2, GPRC5C, GSTA1, GSTA2, GTF2E1, GTPBP2, GTSF1, GTSF1L, GZF1, H1-3,
H2AC4, H4C16, HAO2, HIBADH, HMOX1, HNRNPR, HOXB9, HOXD12, ID1, IDUA, IFRD1, IGFBPL1, ILF3, ILF3-DT, INSIG2, IRF2BP2, IRF2BPL, ITGB1BP1, JAML, LAMB1, LASP1, LATS1, LBR, LIME1, LINC00242,
LINC00574, LINC00910, LINC01124, LOXL3, LRP11, LRRC58, LUZP4, MAFF, MAFG, MAGEA12, MAGEA2, MAGEA2B, MAGEA3, MAGEA6, MANBA, MARVELD3, MCMBP, MDC1, MGME1, MIA2, MRO, MRPS18B, MTF2, MYEOV, NBPF1,
NEAT1, NEDD8, NFATC3, NFE2, NFE2L1, NFE2L2, NFIA, NKX2-4, NOP53, NOTUM, NQO2, NRF1, NUP153, OLA1, OPA1, OR2F2, OR2L3, OXTR, PART1, PCIF1, PCSK5, PDE4D, PDE4DIP, PIK3R1, PMF1,
POLR3E, PPIP5K2, PPP1R10, PPP2R5C, PRKCB, PRMT1, PRRX1, PSAP, PTCHD4, PTRH2, RABL3, RALGAPA2, RBFOX1, RBM39, RBM4, RESF1, RHOB, RIPOR3, RMI2, RNASE4, RNF139, RNF5, RNF5P1, RNU4ATAC, RO60,
ROCK1P1, RPL13A, SACK1C, SAMSN1, SCAND1, SCAND3, SCRT2, SECTM1, SELENOP, SELL, SEPTIN11, SERPINA1, SERPIND1, SFRP1, SGK2, SIAH1, SIRT7, SLC13A3, SLC25A20, SLC26A1, SLC2A1, SLC2A5, SLC4A1, SLC7A8, SNORD12,
SNORD12B, SNORD12C, SNORD17, SNX5, SP5, SPOPL, SPTSSA, SREK1IP1, SRP54, SRSF6, SSR1, SSU72, ST3GAL5, ST6GALNAC1, STAT5A, STAT5B, STAU1, STXBP6, SULT1A1, SULT1A2, SULT2A1, SUPT16H, TAT, TBCC, TCN2,
TEX15, TIAL1, TMCC1, TMEM14C, TMEM37, TMEM40, TPM1, TPP2, TRMT1L, TTR, TUBB, TXNDC11, TXNDC5, UBOX5, UGT2B7, USP18, UTRN, VMP1, VTRNA1-1, VTRNA1-2, VWDE, VWF, WDR35, ZCCHC2, ZFAS1,
ZNF175, ZNF3, ZNF460, ZNF587, ZNF595, ZNF718, ZNF805, ZNFX1
